Disease: brain infarction
Species: Rattus norvegicus
Database: Rat Genome Database disease ontology annotations
Description: A cerebrovascular disease that is characterized by tissue necrosis located in the brain, resulting from inadequate blood flow through the brain.
Identifier: DOID:3454
Synonyms: anterior cerebral circulation infarction; Anterior Circulation Brain Infarction; brain infarctions; Brain Venous Infarction; brain venous infarctions; posterior circulation brain infarction
Parent terms: is a stroke; is a brain ischemia; is a cerebrovascular disease
Child terms with annotated genes: brain stem infarction (1); cerebral infarction (278)
Evidence codes: IDA direct assay; IEP expression pattern; IMP mutant phenotype; ISO sequence orthology

Genes annotated directly (58):
- Adipoq (adiponectin, C1Q and collagen domain containing): IDA PMID:19362080
- Adk (adenosine kinase): IMP PMID:9731623; ISO PMID:16685255
- Adm (adrenomedullin): treatment, ISO PMID:21695352
- Adnp (activity-dependent neuroprotector homeobox): IDA PMID:11935065
- Aif1 (allograft inflammatory factor 1): IEP PMID:19053043; ISO PMID:10683518
- Aldh2 (aldehyde dehydrogenase 2 family member): susceptibility, ISO PMID:17388993
- Alox5ap (arachidonate 5-lipoxygenase activating protein): ISO PMID:18506375
- Arrb2 (arrestin, beta 2): IEP PMID:29636059
- Atp2b2 (ATPase plasma membrane Ca2+ transporting 2): IEP PMID:23251410
- Becn1 (beclin 1): IEP PMID:22227058
- Cacna2d1 (calcium voltage-gated channel auxiliary subunit alpha2delta 1): IEP PMID:23251410
- Calcrl (calcitonin receptor like receptor): IEP PMID:23251410
- Cd8a (CD8 subunit alpha): IEP PMID:23251410
- Cfh (complement factor H): treatment, ISO PMID:21695352
- Cort (cortistatin): IEP PMID:23251410
- Ctsb (cathepsin B): IEP PMID:19941836
- Cxcl10 (C-X-C motif chemokine ligand 10): IEP PMID:19895873
- Cybb (cytochrome b-245 beta chain): ISO from CTD PMID:19417757
- Cyp11b1 (cytochrome P450, family 11, subfamily b, polypeptide 1): IEP PMID:23251410
- Cyp2r1 (cytochrome P450, family 2, subfamily r, polypeptide 1): ISO PMID:36762557
- Dcx (doublecortin): IEP PMID:12161747
- Ece1 (endothelin converting enzyme 1): ISO PMID:15485550
- Fgf2 (fibroblast growth factor 2): ISO from CTD PMID:17524524
- Gpnmb (glycoprotein nmb): IEP PMID:23251410
- Gpr17 (G protein-coupled receptor 17): ISO from CTD PMID:18974869
- Gzmb (granzyme B): IEP PMID:19895873
- Hgf (hepatocyte growth factor): treatment, IDA PMID:16421510
- Hif1a (hypoxia inducible factor 1 subunit alpha): exacerbates, IMP PMID:30052311
- Hmgb1 (high mobility group box 1): IMP PMID:19944723
- Hnmt (histamine N-methyltransferase): severity, IMP PMID:16330002; IMP PMID:21131122
- Htr2b (5-hydroxytryptamine receptor 2B): IEP PMID:23251410
- Icam1 (intercellular adhesion molecule 1): ISO PMID:18692933
- Igf2 (insulin-like growth factor 2): IEP PMID:7770004
- Il15 (interleukin 15): ISO PMID:16109314
- Il1b (interleukin 1 beta): IEP PMID:17678971
- Il2 (interleukin 2): IEP PMID:19895873
- Kcnk6 (potassium two pore domain channel subfamily K member 6): IEP PMID:23251410
- Mdk (midkine): IDA PMID:15450683
- Meis2 (Meis homeobox 2): IEP PMID:12161747
- Mgp (matrix Gla protein): IEP PMID:23251410
- Mir223 (microRNA 223): IEP PMID:31342956
- Mmp14 (matrix metallopeptidase 14): IEP PMID:23251410
- Mmp8 (matrix metallopeptidase 8): IEP PMID:23251410
- Mmp9 (matrix metallopeptidase 9): ISO PMID:16599837
- Msi1 (musashi RNA-binding protein 1): IEP PMID:15250238
- Nes (nestin): IEP PMID:16321245
- Parg (poly (ADP-ribose) glycohydrolase): IMP PMID:12834903
- Pbx1 (PBX homeobox 1): IEP PMID:12161747
- Plat (plasminogen activator, tissue type): ISO from CTD PMID:16190367
- Ppp1r1b (protein phosphatase 1, regulatory (inhibitor) subunit 1B): IEP PMID:12161747
- Prcp (prolylcarboxypeptidase): IEP PMID:23251410
- Rbfox3 (RNA binding fox-1 homolog 3): IEP PMID:12161747
- RT1-Ba (RT1 class II, locus Ba): ISO PMID:11798899
- Scn7a (sodium voltage-gated channel alpha subunit 7): IEP PMID:23251410
- Sirt1 (sirtuin 1): ISO from CTD PMID:22878646
- Tbxas1 (thromboxane A synthase 1): IDA PMID:14650360
- Tnf (tumor necrosis factor): IEP PMID:19895873
- Tpcn2 (two pore segment channel 2): IEP PMID:23251410

Further genes annotated to more specific terms (263):
Grin1, Htra2, Il1rn, Ephb2, Ghsr, Dicer1, Camk2a, Il22, Atf3, Mapk1, Map3k5, Reln, Lta, Rbp4, Pawr, Plaur, Nefl, Ogg1, Ccl2, Nae1, Gdnf, Myrf, Pld1, Il18, Il10,
Elane, Ahsp, Upp1, Tnfrsf1a, Pdx1, Il4, Pdgfra, Brinp3, Cxcl2, Il11, Mir107, Fshb, Serping1, Glul, Nefh, Hnf1a, Egr4, Gp6, Acvr1, Epcam, Bhmt, H19, Hdac2, Itga9, Nqo1,
Nod2, Lipg, Grin2b, Creb1, Rpl28, Adora1, Mmp2, Csf3, Mag, Hamp, Park7, Alox5, Crp, Grn, Eng, A2m, Tlr4, Abcc8, Bcan, Hvcn1<em2Mcwi>, Slc1a2, Aifm1, Pdgfrb, Sod1, Ghrl,
Irf4, Nr1h3, Cd36, Pon2, Lig3, Il6r, Alb, Ace, Hp, Ina, Mir132, Epo, Crh, Ifnb1, Il13, Apoa5, Gch1, Vim, Nox1, Ar, Slc6a1, Gsn, Tlr2, Sod2, Apob,
Xdh, Ncam1, Eif2s1, Kalrn, Fgf21, Bax, Ptgis, Pros1, Mir21, S100b, Fbn1, F11, Kcnn4, Fos, RT1-Db1, Dynll1, Plau, Bnip3, Il6st, Map2, Aqp4, Nrg1, Apaf1, Cartpt, C3,
Agxt2, Ngf, Htra1, Tnfaip6, S100a5, Dnmt3a, Runx1, RT1-CE16, Ccl7, Acvr2b, Mir210, Ndufa13, Ccl3, Egr2, Mapt, Ak1, Itgam, Calca, Mir145, F12, Ireb2, Bdnf, Tyms, Hba-a1, Vegfa,
Igf1, Parp1, Casp6, Sphk2, Nfe2l2, Bnip3l, Polb, Grpel1, Ang, Has2, Cd86, Ngfr, Edn1, Mthfr, Slc12a2, Gpx3, Npy, Nos2, Tnfrsf11b, Ager, Pon1, F2, Ephx2, Crtc1, Mir19a,
Irf8, Proc, Cxcr3, Th, Fadd, Mt3, Thbd, Cdk5, Arc, Pla2g7, Junb, Gapdh, Cxcr2, Il6, Mir494, Grin2a, Hdac4, Nefm, Hdac5, Tomm40, Anxa1, Rgma, Prkcg, Bcl2, Mapk3,
Slc2a1, Grin3a, Shh, Cbs, Mtor, Serpine1, Apoe, Mir383, Ap2b1, Epn1, Nfkbia, Gsk3b, Folh1, App, Gabra6, Stat3, Ltc4s, Smox, Ercc6, F5, Ccr5, Casp3, Mir30a, Hspa4, Egr1,
Bad, Il5, Sh2d1a, Serpinh1, Snap91, Casp9, Inhba, Cyp2e1, Phactr1, Mir140, Nampt, Tgfb1, Ptprz1, Ntrk2, G6pd, Xrcc1, Trem1, Gap43, Slpi, Hdac9, Smo, Notch3, Serpinf1, Ace2, Hmox1,
Mir29b1, Cldn5, C1qtnf6, Grin3b, Sos1, Dnmt1, Ikbkb, Hspd1, Slc9a1, Hvcn1, Agt, Mtr, F7
